# MIAT (myocardial infarction associated transcript)

Organism: Homo sapiens
Source: LncTarD

Positively regulated targets (27):
- TGFBR1 (transforming growth factor beta receptor 1): Parkinson's disease, ceRNA(miR-221-3p), inflammatory response(+);oxidative stress(+); PMID 34967706
- CCND1 (cyclin D1): Cholangiocarcinoma, ceRNA(miR-551b-3p), cell proliferation(+); PMID 32064660
- TGFB1 (transforming growth factor beta 1): Diabetic retinopathy, apoptosis process(+);cell viability(-); PMID 30595603
- CASP1 (caspase 1): Diabetic retinopathy, sponge, cell pyroptosis(+); Atherosclerosis, ceRNA(miR-214-3p), cell viability(-);apoptosis process(+); PMID 33065089, 34137063
- PPARGC1A (PPARG coactivator 1 alpha): Age-related hearing loss, ceRNA(miR-29b), apoptosis process(+); PMID 30556210
- DGCR8 (DGCR8 microprocessor complex subunit): Nephroblastoma, cell migration(+);cell invasion(+);cell growth(+); PMID 31841180
- VEGFC (vascular endothelial growth factor C): Osteosarcoma, ceRNA(miR-128-3p), cell proliferation(+);cell migration(+);cell invasion(+);apoptosis process(-); PMID 30629798
- PAPPA (pappalysin 1): Atherosclerosis, ceRNA(miR-148b), cell proliferation(+);cell migration(+); PMID 32470448
- MT-CO2 (mitochondrially encoded cytochrome c oxidase II): Chronic pancreatitis, ceRNA(miR-216a-3p), cell proliferation(+); PMID 30582203
- STIM1 (stromal interaction molecule 1): Atherosclerosis, ceRNA(miR-641), cell proliferation(-);cell migration(-);cell invasion(-); PMID 34016053
- MMP2 (matrix metallopeptidase 2): Lung non-small cell carcinoma, ceRNA(miR-139-5p), cell migration(+);cell invasion(+); PMID 32345777
- INCENP (inner centromere protein): Esophagus squamous cell carcinoma, ceRNA(miR-1301-3p), cell proliferation(+);cell cycle(+);cell migration(+);cell invasion(+);; PMID 31943174
- EZH2 (enhancer of zeste 2 polycomb repressive complex 2 subunit): Papillary thyroid carcinoma, ceRNA(miR-150-5p), cell proliferation(+);cell migration(+);tumor growth(+); PMID 34811354
- EPHA2 (EPH receptor A2): Hepatocellular carcinoma, ceRNA(miR-520d-3p), cancer progression(+); PMID 30551417
- RAB22A (RAB22A, member RAS oncogene family): Atherosclerosis, ceRNA(miR-206), cell viability(-);cell invasion(-);cell migration(-);epithelial to mesenchymal transition(-); PMID 33965771
- JAK2 (Janus kinase 2): Coronary artery disease, ceRNA(miR-181a-5p), JAK2/STAT3 signaling pathway(+);apoptosis process(-);inflammatory response(-); PMID 34489160
- POU5F1 (POU class 5 homeobox 1): Chronic lymphocytic leukemia, cell survival(+); PMID 27527866, 29685978
- STAT3 (signal transducer and activator of transcription 3): Atherosclerosis, ceRNA(miR-181b), cell proliferation(+);apoptosis process(-); PMID 29136944
- CD47 (CD47 molecule): Atherosclerosis, ceRNA(miR-149-5p), apoptosis process(-); PMID 30755588
- ZEB1 (zinc finger E-box binding homeobox 1): Non-small cell lung cancer, ceRNA(miR-150), cell invasion(+); PMID 28843520
- LASP1 (LIM and SH3 protein 1): Retinoblastoma, ceRNA(miR-665), cell proliferation(-);cell migration(-);cell invasion(-); PMID 34630696
- GPRC5A (G protein-coupled receptor class C group 5 member A): Kidney disease, ceRNA(miR-182-5p), NF-kB signaling pathway(+);cell injury(+); PMID 34553078
- VEGFA (vascular endothelial growth factor A): Diabetes mellitus, ceRNA(miR-150-5p), angiogenesis(+); PMID 25587098
- SIRT1 (sirtuin 1): Age-related hearing loss, ceRNA(miR-29b), apoptosis process(+); Hepatocellular carcinoma, ceRNA(miR-22-3p), cancer progression(+);tumorigenesis(+);cell proliferation(+);cell migration(+);colony formation(+);epithelial to mesenchymal transition(+); PMID 30556210, 31503007
- HDAC4 (histone deacetylase 4): Gastric cancer, ceRNA(miR-29a-3p), cancer progression(+); PMID 29039602
- CDH2 (cadherin 2): Hepatocellular carcinoma, epithelial to mesenchymal transition(+); PMID 30037433
- LOXL2 (lysyl oxidase like 2): Clear cell renal cell carcinoma, ceRNA(miR-29c), cell proliferation(+);cell migration(+); PMID 30041179

Negatively regulated targets (13):
- MYCN (MYCN proto-oncogene, bHLH transcription factor): Neuroblastoma, apoptosis process(-); PMID 33806217
- miR-133a: Pancreatic cancer, sponge, cell proliferation(+);cell metastasis(+); PMID 29772434
- MIR150 (microRNA 150): Cardiac hypertrophy, sponge, cell growth(+);cell proliferation(+); Lung cancer, sponse, cell proliferation;cell invasion;cell metastasis;apoptosis process; Melanoma, transcriptional regulation, cell proliferation(+);cell invasion(+);epithelial to mesenchymal transition(+); PMID 27649667, 30417217, 32300960
- MIR29B1 (microRNA 29b-1): Diabetic retinopathy, sponge, apoptosis process(-); Age-related hearing loss, sponge, apoptosis process(+); PMID 28246353, 30556210
- miR-330-5p: Epithelial ovarian cancer, sponge, cell proliferation(+);apoptosis process(-); PMID 30393480
- MIR1246 (microRNA 1246): Corneal neovascularization, cell proliferation(+);cell migration(+); PMID 30782069
- miR-150-5p: Ovarian cancer, sponge, cell growth(+);cell migration(+);cell invasion(+);epithelial to mesenchymal transition(+); PMID 32186927
- miR-613: Laryngeal squamous cell carcinoma, sponge, cell proliferation(+);cell invasion(+);cell migration(+); PMID 33603840
- MYC (MYC proto-oncogene, bHLH transcription factor): Neuroblastoma, apoptosis process(-); PMID 33806217
- MIR214 (microRNA 214): Hepatocellular carcinoma, sponge, cell proliferation(+);cell invasion(+); PMID 29097358
- ODC1 (ornithine decarboxylase 1): Neuroblastoma, apoptosis process(-); PMID 33806217
- MIR212 (microRNA 212): Papillary thyroid carcinoma, sponge, cell proliferation(+);cell migration(+);cell invasion(+);cell growth(+); PMID 31404776
- MIR495 (microRNA 495): Acute myeloid leukemia, sponge, cancer progression(+); PMID 31698307
